Organism: Homo sapiens
Source: Enrichr library PFOCR Pathways 2023
Set type: genes read from a pathway figure of a published paper
Resource: https://pfocr.wikipathways.org/

Genes (9):
PDK1, BRAF, TSC1, RPS6, TGFA, GRB2, IRS1, TSC2, PTEN

Set: PMC4708174 F1
Study: PMC4708174
